Organism: Caenorhabditis elegans
Source: WormEnrichr library Coexpression Predicted GO Biological Process 2018
Set type: genes predicted for the term from their co-expression with genes already linked to it

Genes (199):
kynu-1, acox-1.6, gba-1, lipl-5, acox-1.2, gsnl-1, zipt-2.1, haao-1, rps-8, vha-6, C38H2.2, C01B10.3, acox-1.5, elo-5, pcp-1, cyc-1, hpo-8, catp-7, Y41D4A.4, ctsa-3.1, sma-5, srf-3, drd-1, asb-2, Y47G6A.19,
grd-5, etfa-1, fat-6, phb-1, asp-2, bre-1, acl-7, ech-7, AC3.5, T16G12.1, daf-22, got-1.2, elo-2, sqt-1, mrp-3, elo-3, acox-1.1, aat-4, csq-1, dpy-8, fozi-1, atad-3, pcp-2, ctsa-2, ahcy-1,
dpy-5, sdha-1, F09E5.3, mlc-1, nuo-5, pfn-2, aqp-7, cpr-4, ech-5, nkb-3, pgm-1, hphd-1, inx-16, R07E3.1, srdh-1, gcp-2.1, erm-1, Y16B4A.2, aman-3, abt-4, bcat-1, bas-1, ltah-1.2, pgp-3, apy-1,
bckd-1B, B0303.11, nhx-8, gale-1, F56F10.1, unc-27, mdh-1, sqt-2, acs-1, kat-1, C45E5.1, gta-1, hpd-1, gba-4, strt-10, R102.4, Y38F2AR.12, vha-5, pept-1, fce-1, zip-3, lon-8, asp-5, dpy-4, C05C8.7,
C26B9.5, dpy-13, vha-20, tmem-135, lys-1, aagr-1, nas-37, asp-1, pmt-1, amt-4, elo-1, sptl-1, ctsa-1.2, eelo-2, cnnm-2, fat-4, T25B9.9, act-5, tnt-2, F32H5.1, T02G5.7, pbo-4, R09F10.1, aqp-1, ctl-2,
hyl-2, cept-1, rpl-6, rhr-1, trak-1, asg-2, vha-4, mans-2, gpd-2, rol-6, zipt-13, nstp-2, pcp-3, C31H5.6, lon-3, dpyd-1, vha-12, alp-1, cpz-1, elo-6, Y7A5A.1, dpy-18, fshr-1, asp-3, F35C8.5,
W03D8.8, C18B2.5, Y32F6B.1, abhd-3.2, nekl-3, let-754, acox-1.4, ctsa-1.1, ldp-1, ZC434.9, mxl-3, smp-2, cpr-5, fbp-1, gas-1, dhs-28, pcp-4, vha-16, ndus-8, bli-3, nduf-9, oatr-1, C14H10.3, haf-9, aagr-2,
spl-1, pmt-2, lev-11, dhcr-24, acdh-1, K12H4.7, gly-5, aat-6, sec-23, catp-5, cyp-35A2, adt-2, nspg-6, Y32F6A.4, nhx-2, tdo-2, tpi-1, cpz-2, haf-4, slc-36.2, lon-1, col-128, mppa-1, K02G10.5

Set: very long-chain fatty acid metabolic process (GO:0000038)
